Gene list: itgb6
Organism: Homo sapiens
Source: Harmonizome dataset GeneRIF Biological Term Annotations
Set type: biological term
Association: gene-biological term associations from literature-supported statements describing functions of genes
Measurement: association by literature curation
integrin, beta 6. This gene encodes a protein that is a member of the integrin superfamily. Members of this family are adhesion receptors that function in signaling from the extracellular matrix to the cell. Integrins are heterodimeric integral membrane proteins composed of an alpha chain and a beta chain. The encoded protein forms a dimer with an alpha v chain and this heterodimer can bind to ligands like fibronectin and transforming growth factor beta 1. Alternate splicing results in multiple transcript variants. [provided by RefSeq, Sep 2013] (NCBI Entrez Gene Database, 3694)

Genes (2):
ITGB6, STAT3
